GO term: peptidyl-prolyl cis-trans isomerase activity
Species: Nakaseomyces glabratus CBS 138
Database: Gene Ontology annotations
Description: Catalysis of the reaction: peptidyl-proline (omega=180) = peptidyl-proline (omega=0).
Identifier: GO:0003755
Synonyms: cis-trans proline isomerase activity
Parent terms: is a cis-trans isomerase activity; is a catalytic activity, acting on a protein
Aspect: molecular function
Evidence codes: IEA electronic annotation

Genes annotated directly (3):
- CAGL0J03520g: enables, IEA
- CPR5 (peptidylprolyl isomerase family protein CPR5): enables, IEA
- CPR6 (peptidylprolyl isomerase CPR6): enables, IEA
